Relations of Homo sapiens C16orf89 in curated interaction databases, through Pathway Commons

C16orf89 interacts with DCUN1D1 (IntAct/BioGRID) [PMID 21145461].